Structure: whole organism (part 13 of 26)
Species: Danio rerio
Database: Alliance of Genome Resources curated wild-type expression
Description: Anatomical structure that is an individual member of Danio rerio.
Identifier: ZFA:0001094
Synonyms: multi-cellular organism
Parent terms: is a anatomical structure
Child terms with annotated genes: male organism (1486); female organism (1711); compound organ (8916); embryonic structure (3546); organism subdivision (6641); anatomical system (9646); portion of organism substance (351); cell (3033)
Aspect: zebrafish anatomy
Further genes annotated only to more specific terms: 4514

Genes expressed here, continued:
- hpf1: (Hatching:Long-pec, RT-PCR) PMID:29549427; (Pharyngula:Prim-15, RT-PCR) PMID:29549427; 34 more
- zgc:113343 (zgc:113343): (Gastrula:50%-epiboly, RNA in situ); (Gastrula:75%-epiboly, RNA in situ); 32 more
- sapcd2: (Gastrula:90%-epiboly, RNA in situ); (Gastrula:50%-epiboly, RNA in situ); 8 more
- im:7158467: (Blastula:128-cell, RNA in situ); (Blastula:High, RNA in situ); 32 more
- peli1b: (Zygote:1-cell, RT-PCR) PMID:30716445; (Segmentation:20-25 somites, RT-PCR) PMID:30716445; 5 more
- slc6a5: (Pharyngula:Prim-25, RT-PCR) PMID:18715895; (Larval:Protruding-mouth, RT-PCR) PMID:18715895; 8 more
- rsad2: (Hatching:Long-pec, RT-PCR) PMID:36309322; (Larval:Day 4, RT-PCR) PMID:20045026; 9 more
- mc5rb: (Hatching:Pec-fin, RT-PCR) PMID:22245570; (Pharyngula:Prim-25, RT-PCR) PMID:22245570; 8 more
- gb:am422076: (Blastula:Sphere, RT-PCR) PMID:17490614; (Blastula:128-cell, RT-PCR) PMID:17490614
- gas2l3: (Gastrula:90%-epiboly, RNA in situ) PMID:25131197; (Cleavage:8-cell, RNA in situ) PMID:25131197; 2 more
- nr1h3: (Pharyngula:Prim-5, RNA in situ) PMID:18297735; (Pharyngula:Prim-5, RT-PCR) PMID:18297735; 42 more
- srsf3a: (Pharyngula:Prim-15, RT-PCR) PMID:30174136
- gpc4: (Segmentation:20-25 somites, RNA in situ) PMID:24244720; (Cleavage:8-cell, RT-PCR) PMID:24244720; 32 more
- rangrf (RAN guanine nucleotide release factor): (Segmentation:5-9 somites, RNA in situ) PMID:26903377; (Hatching:Long-pec, RT-PCR) PMID:33032360; 2 more
- gnb5a: (Pharyngula:Prim-5, RT-PCR) PMID:22096073
- eif1axa: (Blastula:Oblong, RNA in situ); (Cleavage:16-cell, RNA in situ); 34 more
- chek1: (Larval:Day 6, RNA-seq) PMID:39456733; (Larval:Protruding-mouth, RT-PCR) PMID:36775210; 2 more
- nrp2a (neuropilin 2a): (Pharyngula:Prim-5, RNA in situ) PMID:22761789
- zdhhc4: (Blastula:1k-cell, RT-PCR) PMID:27235108; (Gastrula:Shield, RT-PCR) PMID:26056731; 18 more
- hs6st1a: (Cleavage:2-cell, RNA in situ) PMID:17075883
- six5: (Blastula:512-cell, RNA in situ); (Zygote:1-cell, RNA in situ); 32 more
- nedd8: (Segmentation:20-25 somites, RNA in situ); (Cleavage:32-cell, RNA in situ); 32 more
- nlgn2b: (Segmentation:14-19 somites, RT-PCR) PMID:20063411; (Hatching:Long-pec, RT-PCR) PMID:20063411; 10 more
- cyp1d1: (Larval:Day 5, RT-PCR) PMID:19103147; (Segmentation:14-19 somites, RT-PCR) PMID:19103147; 18 more
- lman2: (Blastula:1k-cell, RNA in situ); (Blastula:512-cell, RNA in situ); 32 more
- fsta (follistatin a): (Hatching:Long-pec, RT-PCR) PMID:29399383; (Larval:Protruding-mouth, RT-PCR) PMID:31492028; 4 more
- kpna2: (Blastula:128-cell, RT-PCR) PMID:17490614; (Blastula:Sphere, RT-PCR) PMID:17490614
- nedd8l: (Segmentation:10-13 somites, RNA in situ); (Pharyngula:Prim-5, RNA in situ); 32 more
- drc4: (Cleavage:2-cell, RNA in situ) PMID:19043402; (Gastrula:Shield, RNA in situ) PMID:19043402
- pyya: (Larval:Protruding-mouth, RT-PCR) PMID:20943912
- im:7159143: (Gastrula:Bud, RNA in situ); (Segmentation:5-9 somites, RNA in situ); 32 more
- chrnb4: (Larval:Day 5, RT-PCR) PMID:32209227
- vps33b (VPS33B late endosome and lysosome associated): (Segmentation:10-13 somites, RNA in situ) PMID:16284120; (Pharyngula:Prim-5, RNA in situ) PMID:16284120; 1 more
- mir499a: (Larval:Day 6, RT-PCR) PMID:41463443
- ndufaf4: (Gastrula:Bud, RNA in situ); (Hatching:Long-pec, RNA in situ); 32 more
- cftr: (Blastula:Sphere, RNA in situ) PMID:29449653; (Pharyngula:Prim-5, western) PMID:29930176; 2 more
- hs6st2: (Cleavage:8-cell, RNA in situ); (Cleavage:32-cell, RNA in situ); 34 more
- lclat1 (lysocardiolipin acyltransferase 1): (Hatching:Long-pec, RT-PCR) PMID:40603434
- gpsm2l: (Gastrula:50%-epiboly, RNA in situ); (Gastrula:Shield, RNA in situ); 33 more
- ccl27b: (Larval:Days 21-29, RT-PCR) PMID:18482437; (Hatching:Pec-fin, RT-PCR) PMID:18482437; 19 more
- en1b: (Segmentation:10-13 somites, RT-PCR) PMID:36341978; (Pharyngula:Prim-5, RT-PCR) PMID:36341978
- exosc3: (Hatching:Long-pec, RNA in situ) PMID:22544365; (Larval:Protruding-mouth, RNA in situ) PMID:22544365; 1 more
- adrb2b: (Segmentation:1-4 somites, RT-PCR) PMID:21490253; (Gastrula:50%-epiboly, RT-PCR) PMID:21490253; 58 more
- gsc: (Hatching:Pec-fin, RNA in situ); (Blastula:256-cell, RNA in situ); 134 more
- gja1b: (Pharyngula:Prim-25, nuclease protection assay) PMID:15895415; (Larval:Day 5, nuclease protection assay) PMID:15895415; 18 more
- rpp38: (Blastula:Oblong, RNA in situ); (Gastrula:Bud, RNA in situ); 32 more
- celf2: (Gastrula:50%-epiboly, RT-PCR) PMID:12763013; (Cleavage:8-cell, RNA in situ) PMID:12763013; 6 more
- mbd3a (methyl-CpG binding domain protein 3a): (Blastula:1k-cell, RNA in situ); (Cleavage:32-cell, RNA in situ); 33 more
- tgm1l4: (Larval:Days 7-13, RT-PCR) PMID:21809079; (Larval:Day 4, RT-PCR) PMID:21809079; 1 more
- pih1d1: (Segmentation:5-9 somites, RNA in situ) PMID:29741156
- dtymk: (Segmentation:5-9 somites, RNA-seq) PMID:35346037; (Larval:Day 4, protein function) PMID:35346037; 84 more
- hsdl2: (Blastula:High, RNA in situ); (Gastrula:75%-epiboly, RNA in situ); 32 more
- f2rl2: (Larval:Protruding-mouth, RT-PCR) PMID:21181945
- setd5 (SET domain containing 5): (Blastula:128-cell, RNA in situ) PMID:18231586; (Segmentation:20-25 somites, RT-PCR) PMID:36613611; 52 more
- srsf9 (serine and arginine rich splicing factor 9): (Hatching:Long-pec, RNA in situ); (Cleavage:64-cell, RNA in situ); 32 more
- nsd2: (Pharyngula:High-pec, RT-PCR) PMID:28654864; (Pharyngula:High-pec, RT-PCR) PMID:20946879; 85 more
- dusp26: (Blastula:1k-cell, RT-PCR) PMID:28701747; (Pharyngula:Prim-25, RT-PCR) PMID:28701747; 33 more
- eef2a.1: (Gastrula:75%-epiboly, RNA in situ); (Blastula:High, RNA in situ); 32 more
- s100v1: (Gastrula:Bud, RT-PCR) PMID:31546038; (Larval:Protruding-mouth, RT-PCR) PMID:31546038; 2 more
- wdcp (WD repeat and coiled coil containing): (Cleavage:64-cell, RNA in situ); (Gastrula:Germ-ring, RNA in situ); 32 more
- dock1: (Pharyngula:Prim-5, RT-PCR) PMID:20466982; (Pharyngula:Prim-5, RT-PCR) PMID:17670792; 28 more
- si:ch211-14a17.11: (Pharyngula:Prim-5, RNA in situ); (Gastrula:75%-epiboly, RNA in situ); 32 more
- rrad: (Larval:Day 5, RT-PCR) PMID:39409826
- casp23: (Blastula:256-cell, RT-PCR) PMID:29791492; (Blastula:1k-cell, RT-PCR) PMID:29791492; 13 more
- abca1a: (Larval:Protruding-mouth, RT-PCR) PMID:35247629
- thumpd1: (Zygote:1-cell, RNA in situ); (Blastula:High, RNA in situ); 32 more
- nfixa: (Gastrula:75%-epiboly, RT-PCR) PMID:23482488; (Cleavage:8-cell, RT-PCR) PMID:23482488; 38 more
- uts2r1: (Hatching:Long-pec, RT-PCR) PMID:36669737; (Pharyngula:Prim-5, RT-PCR) PMID:34655691
- rad21a: (Segmentation:10-13 somites, western) PMID:17567667; (Pharyngula:Prim-25, western) PMID:17567667; 34 more
- adad1: (Hatching:Long-pec, RT-PCR) PMID:37552671; (Gastrula:50%-epiboly, RT-PCR) PMID:37552671; 22 more
- otpb: (Blastula:30%-epiboly, RT-PCR) PMID:17074092; (Zygote:1-cell, RT-PCR) PMID:17074092; 20 more
- vwc2l: (Pharyngula:Prim-5, RT-PCR) PMID:19852960
- rnasel4: (Larval:Day 5, RT-PCR) PMID:17347156
- cxl34b.11: (Juvenile:Days 30-44, RT-PCR) PMID:18482437; (Larval:Day 4, RT-PCR) PMID:18482437; 14 more
- kdm6ba: (Pharyngula:Prim-15, RT-PCR) PMID:28372944; (Cleavage:4-cell, RNA in situ) PMID:28372944
- vwa5a: (Zygote:1-cell, RT-PCR) PMID:39987415
- mir10b-1: (Pharyngula:Prim-5, RT-PCR) PMID:18167555; (Hatching:Long-pec, RT-PCR) PMID:18167555; 1 more
- dnaja1: (Larval:Day 5, RT-PCR) PMID:36827861
- slc6a4a: (Pharyngula:Prim-5, RT-PCR) PMID:17761399; (Pharyngula:Prim-5, RT-PCR) PMID:24690524; 23 more
- si:dkey-23i12.5 (si:dkey-23i12.5): (Blastula:Sphere, RNA in situ) PMID:27910850
- prpsap1: (Pharyngula:Prim-5, RNA in situ); (Cleavage:2-cell, RNA in situ); 32 more
- hoxd3a: (Segmentation:1-4 somites, RNA in situ) PMID:9425135; (Segmentation:10-13 somites, RNA in situ) PMID:21784840; 1 more
- rap2c (RAP2C, member of RAS oncogene family): (Cleavage:32-cell, RNA in situ); (Pharyngula:High-pec, RNA in situ); 32 more
- six3a: (Segmentation:20-25 somites, RT-PCR) PMID:37227126
- abcb11b: (Larval:Protruding-mouth, RT-PCR) PMID:33725575
- map3k5: (Blastula:1k-cell, RNA in situ); (Pharyngula:High-pec, RNA in situ); 32 more
- pip4p2: (Larval:Day 5, RT-PCR) PMID:38168055; (Pharyngula:Prim-5, RT-PCR) PMID:38168055; 1 more
- irf9: (Blastula:128-cell, RNA in situ); (Gastrula:Germ-ring, RNA in situ); 33 more
- efhc2: (Gastrula:Shield, RT-PCR) PMID:30349665; (Segmentation:10-13 somites, RT-PCR) PMID:30349665; 16 more
- dck: (Gastrula:Shield, RT-PCR) PMID:18046332
- ndr1: (Gastrula:Germ-ring, RT-PCR) PMID:16355228; (Gastrula:Germ-ring, RT-PCR) PMID:36149406; 51 more
- irx6a: (Hatching:Long-pec, RT-PCR) PMID:16024824; (Larval:Protruding-mouth, RT-PCR) PMID:21051334
- mrpl16: (Adult, RT-PCR) PMID:21575170
- nlrb5: (Pharyngula:Prim-25, RT-PCR) PMID:24858030; (Blastula:30%-epiboly, RT-PCR) PMID:24858030; 9 more
- ifnphi2: (Larval:Day 5, RT-PCR) PMID:20045026; (Larval:Days 7-13, RT-PCR) PMID:31676430; 3 more
- cyt1: (Larval:Protruding-mouth, RT-PCR) PMID:17416673; (Larval:Day 5, RT-PCR) PMID:17416673
- otofb (otoferlin b): (Pharyngula:Prim-5, RT-PCR) PMID:25582200; (Larval:Day 4, RT-PCR) PMID:33979209; 7 more
- armc10 (armadillo repeat containing 10): (Cleavage:16-cell, RT-PCR) PMID:28849214; (Gastrula:75%-epiboly, RNA in situ) PMID:28849214; 35 more
- mchr1b (melanin-concentrating hormone receptor 1b): (Larval:Protruding-mouth, RNA-seq) PMID:31030196; (Adult, RNA-seq) PMID:31030196; 1 more
- gpr4: (Segmentation:1-4 somites, RT-PCR) PMID:25576873; (Gastrula:90%-epiboly, RT-PCR) PMID:25576873; 24 more
- vrk2: (Juvenile:Days 45-89, RT-PCR) PMID:35094457; (Larval:Days 14-20, RT-PCR) PMID:37429068
- ids: (Gastrula:Bud, RNA in situ) PMID:19761845; (Segmentation:20-25 somites, RNA in situ) PMID:19761845; 3 more
- hm13: (Gastrula:Shield, RT-PCR) PMID:15998642; (Gastrula:Bud, RNA in situ); 8 more
- iqgap1: (Blastula:High, RNA in situ); (Gastrula:Shield, RNA in situ); 32 more
- fis1: (Larval:Day 6, RT-PCR) PMID:39595063; (Hatching:Long-pec, RT-PCR) PMID:40244302; 1 more
- atp5if1a (ATP synthase inhibitory factor subunit 1a): (Larval:Protruding-mouth, RT-PCR) PMID:23135403; (Pharyngula:Prim-5, RNA in situ) PMID:23135403
- phlda2: (Segmentation:14-19 somites, RNA in situ) PMID:30532148
- adgrl4: (Larval:Protruding-mouth, RT-PCR) PMID:25715737; (Blastula:512-cell, RT-PCR) PMID:25715737; 37 more
- tp63: (Segmentation:5-9 somites, RT-PCR) PMID:12859970; (Gastrula:90%-epiboly, RT-PCR) PMID:12859970; 39 more
- cwf19l1: (Blastula:Oblong, RNA in situ); (Pharyngula:High-pec, RNA in situ); 32 more
- zmp:0000001020: (Larval:Days 7-13, RT-PCR) PMID:29692779
- bmal2: (Larval:Day 6, RT-PCR) PMID:34769181
- ifngr1: (Larval:Day 5, RT-PCR) PMID:21319190
- eno3: (Larval:Protruding-mouth, mass spec) PMID:18212345; (Larval:Day 4, mass spec) PMID:18212345
- chsy3: (Cleavage:2-cell, RNA in situ) PMID:23703795; (Cleavage:4-cell, RNA in situ) PMID:23703795
- septin10 (septin 10): (Larval:Protruding-mouth, RT-PCR) PMID:36855298; (Larval:Day 4, RNA-seq) PMID:35460543
- clu: (Hatching:Pec-fin, RT-PCR) PMID:21385939; (Pharyngula:Prim-5, RT-PCR) PMID:21385939; 14 more
- erp44: (Larval:Days 14-20, western) PMID:25332179; (Larval:Protruding-mouth, western) PMID:25332179; 13 more
- pnp4b: (Pharyngula:Prim-5, RT-PCR) PMID:24223173; (Larval:Protruding-mouth, RT-PCR) PMID:24223173; 2 more
- tln2a: (Hatching:Long-pec, RT-PCR) PMID:26310270
- ssbp3b: (Segmentation:26+ somites, RNA in situ) PMID:21056553; (Segmentation:5-9 somites, RNA in situ) PMID:21056553; 5 more
- kif6: (Pharyngula:Prim-5, RT-PCR) PMID:25283277; (Hatching:Long-pec, RT-PCR) PMID:25283277; 2 more
- btbd6b: (Cleavage:4-cell, RNA in situ); (Segmentation:5-9 somites, RNA in situ); 32 more
- p2rx4a: (Larval:Protruding-mouth, RT-PCR) PMID:40429749
- atl1: (Segmentation:26+ somites, western) PMID:20935645; (Gastrula:Bud, western) PMID:20935645; 20 more
- fhad1: (Larval:Day 4, RT-PCR) PMID:27716579; (Larval:Day 6, RT-PCR) PMID:27716579; 1 more
- mcl1b: (Segmentation:10-13 somites, RT-PCR) PMID:16888646; (Segmentation:14-19 somites, RT-PCR) PMID:16888646; 58 more
- si:dkey-222f2.7: (Gastrula:50%-epiboly, RNA in situ); (Segmentation:14-19 somites, RNA in situ); 32 more
- gfi1aa: (Cleavage:16-cell, RT-PCR) PMID:18504458; (Cleavage:64-cell, RT-PCR) PMID:18504458; 47 more
- cd74b: (Segmentation:10-13 somites, RNA in situ) PMID:22210003; (Pharyngula:Prim-15, RT-PCR) PMID:22210003; 11 more
- irf2b: (Segmentation:14-19 somites, RNA in situ); (Blastula:Oblong, RNA in situ); 32 more
- adnpb: (Hatching:Long-pec, RNA in situ) PMID:23071114; (Larval:Protruding-mouth, RNA in situ) PMID:23071114; 8 more
- zgc:77262: (Blastula:Dome, RNA in situ); (Segmentation:14-19 somites, RNA in situ); 32 more
- gng4: (Gastrula:Shield, RT-PCR) PMID:19786091; (Larval:Day 6, RT-PCR) PMID:19786091; 5 more
- masp1: (Gastrula:Shield, RT-PCR) PMID:28258200; (Hatching:Pec-fin, RT-PCR) PMID:28258200; 11 more
- itgav: (Gastrula:75%-epiboly, RNA in situ) PMID:20843856; (Segmentation:20-25 somites, northern) PMID:17626277; 28 more
- znfl2a (zinc finger-like gene 2a): (Gastrula:75%-epiboly, RNA in situ); (Gastrula:Shield, RNA in situ); 4 more
- atp1a1a.4: (Larval:Protruding-mouth, RT-PCR) PMID:18799547
- tnni2a.2: (Gastrula:Bud, RNA in situ); (Gastrula:75%-epiboly, RNA in situ); 4 more
- trmt11: (Gastrula:Shield, RT-PCR) PMID:26990990; (Zygote:1-cell, RT-PCR) PMID:26990990
- mbtd1: (Cleavage:32-cell, RNA in situ); (Cleavage:16-cell, RNA in situ); 32 more
- prdm11: (Blastula:Oblong, RNA in situ) PMID:18231586; (Blastula:1k-cell, RNA in situ) PMID:18231586; 11 more
- mrps27: (Gastrula:Bud, RNA in situ); (Gastrula:50%-epiboly, RNA in situ); 4 more
- stx5a: (Gastrula:Bud, RNA in situ); (Hatching:Pec-fin, RNA in situ); 32 more
- mios: (Zygote:1-cell, RNA in situ) PMID:33423678; (Segmentation:5-9 somites, RNA in situ) PMID:33423678; 2 more
- tdp2b (tyrosyl-DNA phosphodiesterase 2b): (Blastula:Oblong, RNA in situ); (Cleavage:2-cell, RNA in situ) PMID:18039968; 64 more
- eef1akmt1: (Cleavage:8-cell, RNA in situ); (Zygote:1-cell, RNA in situ); 32 more
- lctla: (Blastula:128-cell, RNA in situ); (Cleavage:4-cell, RNA in situ); 32 more
- kdr: (Blastula:High, RT-PCR) PMID:22001438; (Pharyngula:Prim-5, RT-PCR) PMID:22001438; 31 more
- zdhhc21: (Cleavage:16-cell, RT-PCR) PMID:27235108; (Gastrula:Bud, RT-PCR) PMID:26056731; 18 more
- zmp:0000000936: (Pharyngula:Prim-5, RT-PCR) PMID:36389773; (Larval:Protruding-mouth, RNA in situ) PMID:36389773; 5 more
- csrnp1b: (Cleavage:2-cell, RNA in situ) PMID:19544579
- vim: (Larval:Day 5, RT-PCR) PMID:22465374; (Larval:Day 5, RT-PCR) PMID:36827861; 1 more
- taok1b: (Hatching:Long-pec, RNA in situ); (Blastula:1k-cell, RNA in situ); 32 more
- prlra: (Larval:Protruding-mouth, RT-PCR) PMID:17640376; (Pharyngula:Prim-5, RT-PCR) PMID:17640376
- ifi44f1: (Cleavage:8-cell, RNA in situ); (Hatching:Long-pec, RNA in situ); 32 more
- th: (Pharyngula:Prim-5, RNA in situ); (Pharyngula:Prim-15, western) PMID:26095893; 68 more
- metap2a: (Gastrula:Shield, RT-PCR) PMID:21937698; (Pharyngula:Prim-5, RNA in situ) PMID:21937698; 8 more
- tnfsf10: (Gastrula:90%-epiboly, RT-PCR) PMID:16888647; (Segmentation:26+ somites, RT-PCR) PMID:16888647; 21 more
- zmiz1a: (Pharyngula:Prim-5, RT-PCR) PMID:26963759; (Larval:Day 5, RT-PCR) PMID:26963759; 1 more
- satb2: (Larval:Protruding-mouth, RT-PCR) PMID:21089028; (Blastula:Dome, RNA in situ) PMID:20814748; 14 more
- sec23a: (Cleavage:16-cell, RT-PCR) PMID:16980979; (Blastula:Dome, RT-PCR) PMID:16980979; 36 more
- dedd2: (Blastula:Sphere, RNA in situ); (Pharyngula:High-pec, RNA in situ); 32 more
- abhd12: (Larval:Day 5, RT-PCR) PMID:27890673; (Cleavage:16-cell, RT-PCR) PMID:27890673; 37 more
- tha1: (Gastrula:Shield, RNA in situ); (Pharyngula:Prim-5, RNA in situ); 32 more
- sumo3a: (Zygote:1-cell, RNA in situ) PMID:19704416; (Gastrula:Shield, RNA in situ) PMID:19704416; 2 more
- atp6v1f: (Larval:Day 4, RT-PCR) PMID:34296747; (Larval:Protruding-mouth, RT-PCR) PMID:34296747; 6 more
- si:busm1-172d23.2: (Hatching:Long-pec, RNA in situ); (Pharyngula:High-pec, RNA in situ); 1 more
- kcnq1.1: (Larval:Day 5, RT-PCR) PMID:26963759; (Pharyngula:Prim-5, RT-PCR) PMID:26963759; 1 more
- ppardb: (Gastrula:Bud, RNA in situ); (Pharyngula:Prim-15, RNA in situ); 17 more
- adgrg7.1: (Blastula:1k-cell, RT-PCR) PMID:25715737; (Segmentation:26+ somites, RT-PCR) PMID:25715737; 37 more
- prrx1a: (Segmentation:20-25 somites, RT-PCR) PMID:37227126; (Hatching:Long-pec, RT-PCR) PMID:23091072; 1 more
- mt-tg: (Pharyngula:Prim-5, expression assay) PMID:29486245
- insra: (Hatching:Long-pec, RT-PCR) PMID:36659257; (Larval:Day 5, RT-PCR) PMID:37141637; 6 more
- uxs1: (Segmentation:5-9 somites, RNA in situ); (Blastula:256-cell, RNA in situ); 33 more
- pfkmb: (Larval:Protruding-mouth, RT-PCR); (Pharyngula:Prim-5, RNA in situ); 1 more
- ndufa1: (Segmentation:1-4 somites, RNA in situ) PMID:31094706; (Segmentation:5-9 somites, RNA in situ) PMID:31094706
- rps26: (Cleavage:16-cell, RNA in situ); (Blastula:256-cell, RNA in situ); 32 more
- dcbld2: (Pharyngula:Prim-15, RNA in situ); (Segmentation:5-9 somites, RNA in situ); 32 more
- nmrk1: (Pharyngula:Prim-5, RNA in situ); (Blastula:30%-epiboly, RNA in situ); 32 more
- bcl2l1: (Hatching:Long-pec, RT-PCR) PMID:40054062; (Hatching:Long-pec, RT-PCR) PMID:16888646; 30 more
- raf1b: (Larval:Day 5, RT-PCR) PMID:39347412
- sult1st9: (Juvenile:Days 45-89, RT-PCR) PMID:22360938; (Larval:Protruding-mouth, RT-PCR) PMID:22360938; 8 more
- dab2ipb: (Larval:Protruding-mouth, RT-PCR) PMID:39081296
- aarsd1: (Segmentation:10-13 somites, RNA in situ); (Segmentation:5-9 somites, RNA in situ); 2 more
- smarcd3b: (Gastrula:Bud, RT-PCR) PMID:18056260
- glra2: (Larval:Days 7-13, RT-PCR) PMID:31048868; (Segmentation:10-13 somites, RT-PCR) PMID:30323738; 45 more
- elavl3: (Larval:Day 6, RT-PCR) PMID:37474883; (Pharyngula:Prim-5, RNA in situ) PMID:28263972; 13 more
- pgam2: (Larval:Days 7-13, RT-PCR) PMID:36202338
- st3gal5: (Hatching:Long-pec, RT-PCR) PMID:25534026; (Pharyngula:Prim-25, RT-PCR) PMID:25534026; 4 more
- ywhah: (Juvenile:Days 45-89, RT-PCR) PMID:29653226
- plekho1b: (Segmentation:5-9 somites, western) PMID:22553210; (Segmentation:20-25 somites, western) PMID:22553210; 34 more
- med23: (Pharyngula:Prim-5, western) PMID:22972934; (Pharyngula:Prim-5, western) PMID:25564654; 3 more
- col11a1b: (Segmentation:5-9 somites, expression assay) PMID:26256560; (Larval:Protruding-mouth, expression assay) PMID:26256560; 65 more
- ngrn: (Hatching:Long-pec, RNA in situ); (Blastula:256-cell, RNA in situ); 32 more
- hif1an: (Blastula:Sphere, RT-PCR) PMID:25347788; (Blastula:512-cell, RT-PCR) PMID:25347788; 30 more
- cep192 (centrosomal protein 192): (Cleavage:4-cell, RNA in situ) PMID:29708497
- trit1: (Pharyngula:Prim-25, RNA in situ); (Cleavage:32-cell, RNA in situ); 32 more
- dscama: (Pharyngula:High-pec, RT-PCR) PMID:34136475; (Hatching:Long-pec, RT-PCR) PMID:34136475; 18 more
- slc49a3: (Cleavage:16-cell, RNA in situ); (Segmentation:26+ somites, RNA in situ); 32 more
- trpm4a: (Segmentation:1-4 somites, RT-PCR) PMID:26432160; (Blastula:512-cell, RT-PCR) PMID:26432160; 70 more
- cry5 (cryptochrome circadian regulator 5): (Cleavage:64-cell, immunohistochemistry) PMID:30318355; (Larval:Protruding-mouth, RT-PCR) PMID:27614751; 66 more
- aldh5a1: (Larval:Protruding-mouth, RT-PCR) PMID:31217350
- mt-tv: (Pharyngula:Prim-5, expression assay) PMID:29486245
- prpf8: (Hatching:Long-pec, RT-PCR) PMID:23714367
- zdhhc17: (Gastrula:Bud, RT-PCR) PMID:26056731; (Gastrula:Bud, RT-PCR) PMID:26232532; 26 more
- clec11a: (Larval:Day 5, RT-PCR) PMID:33053358; (Hatching:Long-pec, RT-PCR) PMID:33053358; 5 more
- hs3st3b1a (heparan sulfate-glucosamine 3-sulfotransferase 3B1a): (Cleavage:2-cell, RNA in situ) PMID:17075882
- cacna1c: (Pharyngula:Prim-5, RT-PCR) PMID:27368804; (Larval:Protruding-mouth, RT-PCR) PMID:26903377; 3 more
- bcl2l11: (Segmentation:5-9 somites, RT-PCR) PMID:20674670; (Larval:Days 7-13, RT-PCR) PMID:30718751; 2 more
- clk4b: (Segmentation:5-9 somites, RNA in situ); (Segmentation:20-25 somites, RNA in situ); 32 more
- micu1: (Larval:Protruding-mouth, RT-PCR) PMID:27859782
- nr4a1: (Blastula:Oblong, RNA in situ); (Cleavage:16-cell, RNA in situ); 34 more
- cox4i1l: (Larval:Day 4, RT-PCR) PMID:37746814
- opcml: (Cleavage:16-cell, RT-PCR) PMID:38540422; (Cleavage:16-cell, RNA in situ) PMID:38540422; 1 more
- mir155: (Hatching:Long-pec, RT-PCR) PMID:25189322; (Hatching:Long-pec, RT-PCR) PMID:26961822; 1 more
- ap3b2: (Adult, RT-PCR) PMID:23639161
- atg3 (autophagy related 3): (Larval:Days 7-13, RT-PCR) PMID:36202338; (Larval:Days 14-20, RT-PCR) PMID:26572131
- cbfb: (Larval:Protruding-mouth, RT-PCR) PMID:25575784; (Zygote:1-cell, RT-PCR) PMID:25575784; 5 more
- actc1a: (Larval:Protruding-mouth, RT-PCR) PMID:40915331
- gfod1: (Gastrula:Bud, RT-PCR) PMID:32197942; (Segmentation:14-19 somites, RT-PCR) PMID:32197942; 3 more
- gipc1 (GIPC PDZ domain containing family, member 1): (Pharyngula:Prim-5, western) PMID:16740480
- rn7sl1: (Hatching:Long-pec, RT-PCR) PMID:23405074; (Pharyngula:Prim-5, RT-PCR) PMID:23405074
- trpc2b: (Adult, RT-PCR) PMID:23943873
- uck1 (uridine-cytidine kinase 1): (Zygote:1-cell, RNA in situ); (Segmentation:14-19 somites, RNA in situ); 32 more
- atp1b1a (ATPase Na+/K+ transporting subunit beta 1a): (Larval:Protruding-mouth, RT-PCR) PMID:18799547
- mych: (Gastrula:Shield, RNA in situ) PMID:24643012; (Gastrula:50%-epiboly, RNA in situ) PMID:24643012; 4 more
- mt-nd1: (Adult, RT-PCR) PMID:22465854; (Hatching:Pec-fin, RT-PCR) PMID:23516612; 22 more
- crb1: (Larval:Day 6, RT-PCR) PMID:31894108
- atxn1a: (Blastula:1k-cell, RT-PCR) PMID:34768779; (Pharyngula:Prim-5, RT-PCR) PMID:34768779; 9 more
- atp11b: (Cleavage:16-cell, RNA in situ) PMID:32344036; (Cleavage:32-cell, RNA in situ) PMID:32344036; 4 more
- nt5dc1: (Blastula:Dome, RNA in situ); (Gastrula:Bud, RNA in situ); 32 more
- myca: (Larval:Day 5, RT-PCR) PMID:23300608; (Larval:Day 5, RT-PCR) PMID:24586676; 22 more
- gphnb: (Pharyngula:Prim-5, RT-PCR) PMID:20843816; (Hatching:Long-pec, RT-PCR) PMID:20843816; 2 more
- ercc2 (ERCC excision repair 2, TFIIH core complex helicase subunit): (Hatching:Long-pec, RT-PCR) PMID:22187342; (Larval:Days 7-13, RT-PCR) PMID:22187342; 11 more
- commd8: (Hatching:Pec-fin, RNA in situ); (Segmentation:10-13 somites, RNA in situ); 32 more
- aurkb: (Blastula:Dome, RNA in situ) PMID:19543364; (Gastrula:Bud, RNA in situ) PMID:19543364; 4 more
- camk4: (Larval:Protruding-mouth, western) PMID:20190269; (Hatching:Long-pec, western) PMID:20190269; 1 more
- mir19c: (Pharyngula:High-pec, RT-PCR) PMID:27805004; (Pharyngula:Prim-15, RT-PCR) PMID:27805004; 7 more
- nkl.1: (Pharyngula:High-pec, RT-PCR) PMID:25813149; (Larval:Day 6, RT-PCR) PMID:25813149; 11 more
- exoc3l2b: (Segmentation:5-9 somites, RT-PCR) PMID:20463035
- met: (Larval:Protruding-mouth, RT-PCR) PMID:20961855; (Cleavage:16-cell, RNA in situ) PMID:19035351
- defbl1: (Pharyngula:Prim-5, RT-PCR) PMID:18495251; (Larval:Days 14-20, RT-PCR) PMID:29175471
- galk2: (Hatching:Long-pec, RNA in situ); (Blastula:30%-epiboly, RNA in situ); 32 more
- rdh5: (Larval:Day 5, RT-PCR) PMID:36934645; (Larval:Day 5, RT-PCR) PMID:39778749
- shld3: (Blastula:256-cell, RNA in situ); (Segmentation:26+ somites, RNA in situ); 32 more
- hbp1: (Pharyngula:Prim-5, RNA in situ); (Pharyngula:Prim-15, RNA in situ); 32 more
- ppm1bb: (Segmentation:1-4 somites, RNA in situ) PMID:16751101; (Zygote:1-cell, RNA in situ) PMID:16751101; 2 more
- neu3.5: (Pharyngula:Prim-5, RT-PCR) PMID:17708749; (Adult, RT-PCR) PMID:17708749; 6 more
- cnpy3: (Segmentation:14-19 somites, RNA in situ) PMID:16488878; (Cleavage:8-cell, RNA in situ) PMID:16488878
- smad3a: (Segmentation:5-9 somites, RNA in situ) PMID:28687631; (Pharyngula:Prim-5, RT-PCR) PMID:41629640; 7 more
- calcrla: (Pharyngula:Prim-15, RT-PCR) PMID:18326814; (Pharyngula:Prim-15, RT-PCR) PMID:21542008; 30 more
- pnrc2: (Segmentation:14-19 somites, RNA in situ) PMID:28648842; (Segmentation:5-9 somites, RNA in situ) PMID:28648842; 10 more
- lepr (leptin receptor): (Cleavage:16-cell, RT-PCR) PMID:19941865; (Segmentation:10-13 somites, RT-PCR) PMID:19941865; 36 more
- nkap: (Larval:Day 5, RT-PCR) PMID:25548877; (Larval:Days 14-20, RT-PCR) PMID:26572131; 1 more
- prlrb (prolactin receptor b): (Larval:Protruding-mouth, RT-PCR) PMID:17640376; (Pharyngula:Prim-5, RT-PCR) PMID:17640376
- gtpbp1l: (Pharyngula:Prim-15, RT-PCR) PMID:36551964; (Pharyngula:Prim-5, RT-PCR) PMID:36551964
- sult3st3: (Blastula:1k-cell, RT-PCR) PMID:22360938; (Blastula:1k-cell, RT-PCR) PMID:19995333; 51 more
- tor4aa: (Gastrula:50%-epiboly, RNA in situ); (Blastula:128-cell, RNA in situ); 32 more
- im:7150401: (Pharyngula:High-pec, RNA in situ); (Pharyngula:Prim-15, RNA in situ); 2 more
- ltb4r: (Pharyngula:Prim-5, RT-PCR) PMID:25738285; (Blastula:1k-cell, RNA in situ) PMID:25738285
- tpm4a: (Pharyngula:Prim-25, RT-PCR) PMID:18583338
- crhr1: (Blastula:30%-epiboly, RT-PCR) PMID:19366623; (Cleavage:8-cell, RT-PCR) PMID:19366623; 18 more
- tbx21: (Adult, RT-PCR) PMID:28365195; (Juvenile:Days 30-44, RT-PCR) PMID:28365195
- xpr1a: (Larval:Protruding-mouth, RT-PCR) PMID:29344929
- sertad3: (Gastrula:Germ-ring, RNA in situ); (Segmentation:5-9 somites, RNA in situ); 32 more
- mbtps1 (membrane-bound transcription factor peptidase, site 1): (Pharyngula:Prim-15, RT-PCR) PMID:24178295; (Hatching:Pec-fin, RT-PCR) PMID:24178295; 10 more
- ghra (growth hormone receptor a): (Cleavage:4-cell, RT-PCR) PMID:20230916; (Cleavage:2-cell, RT-PCR) PMID:20230916; 18 more
- stxbp1b (syntaxin binding protein 1b): (Segmentation:20-25 somites, RT-PCR) PMID:26963117; (Pharyngula:Prim-15, RT-PCR) PMID:26963117; 22 more
- jak1: (Larval:Day 4, RT-PCR) PMID:29453195; (Larval:Days 7-13, RT-PCR) PMID:37183607; 2 more
- wdr31: (Cleavage:2-cell, RNA in situ) PMID:37208194; (Segmentation:5-9 somites, RNA in situ) PMID:37208194
- trpt1: (Pharyngula:High-pec, RNA in situ); (Blastula:30%-epiboly, RNA in situ); 32 more
- fanci: (Segmentation:1-4 somites, RNA in situ) PMID:19101574; (Cleavage:4-cell, RNA in situ) PMID:19101574; 7 more
- sno.snora27: (Pharyngula:Prim-15, RT-PCR) PMID:41336739; (Segmentation:10-13 somites, RT-PCR) PMID:41336739; 3 more
- pcnp: (Gastrula:Shield, RNA in situ); (Gastrula:Germ-ring, RNA in situ); 32 more
- srp54: (Hatching:Long-pec, RNA in situ) PMID:28972538; (Pharyngula:Prim-5, RNA in situ) PMID:28972538
- snrnp27: (Blastula:512-cell, RNA in situ); (Blastula:Sphere, RNA in situ); 33 more
- il17a/f1 (interleukin 17a/f1): (Adult, RT-PCR) PMID:28742146; (Larval:Day 5, RT-PCR) PMID:20221429
- cyp11a1.1: (Blastula:Sphere, RT-PCR) PMID:23671259; (Segmentation:14-19 somites, RT-PCR) PMID:23671259; 35 more
- epha4a: (Segmentation:20-25 somites, cDNA clone) PMID:8149909; (Gastrula:Bud, cDNA clone) PMID:8149909; 5 more
- sult1st5: (Larval:Protruding-mouth, RT-PCR) PMID:16045754; (Larval:Days 7-13, RT-PCR) PMID:16045754; 9 more
- hddc3: (Pharyngula:Prim-5, RNA in situ); (Blastula:Sphere, RNA in situ); 32 more
- dre-mir-183: (Larval:Protruding-mouth, RT-PCR) PMID:29214789
- caiap: (Segmentation:20-25 somites, RT-PCR) PMID:29123523; (Pharyngula:Prim-5, RT-PCR) PMID:29123523; 37 more
- st3gal2: (Zygote:1-cell, RT-PCR) PMID:25534026; (Pharyngula:Prim-25, RT-PCR) PMID:25534026; 3 more
- limk2 (LIM domain kinase 2): (Blastula:1k-cell, RNA in situ) PMID:17300993; (Gastrula:Shield, RNA in situ) PMID:17300993; 2 more
- myf5: (Pharyngula:Prim-5, RT-PCR) PMID:22884798; (Pharyngula:Prim-5, RT-PCR) PMID:21288905; 7 more
- sec31b: (Pharyngula:Prim-5, RNA in situ) PMID:22609279; (Pharyngula:Prim-5, RT-PCR) PMID:22609279; 4 more
- sall4: (Gastrula:75%-epiboly, RNA in situ) PMID:28623229; (Pharyngula:Prim-5, RT-PCR) PMID:35222539; 23 more
- ces2b: (Larval:Day 5, RT-PCR) PMID:21538441
- ctsl.1: (Larval:Day 5, RT-PCR) PMID:17027199; (Larval:Day 5, RNA-seq) PMID:40649845
- lsm1: (Gastrula:Germ-ring, RNA in situ); (Blastula:256-cell, RNA in situ); 32 more
- mixl1: (Blastula:Sphere, RT-PCR) PMID:23873367; (Gastrula:Shield, RT-PCR) PMID:23443939; 8 more
- pdia4: (Gastrula:75%-epiboly, mass spec) PMID:16412219
- zeb2a: (Cleavage:8-cell, RT-PCR) PMID:18351671; (Blastula:512-cell, RT-PCR) PMID:18351671; 34 more
- mir126b: (Blastula:Oblong, RT-PCR) PMID:21148433; (Gastrula:Shield, RT-PCR) PMID:21148433; 24 more
- mipb (major intrinsic protein of lens fiber b): (Pharyngula:Prim-5, RT-PCR) PMID:37369320; (Larval:Protruding-mouth, RT-PCR) PMID:37369320; 5 more
- c1qtnf1: (Larval:Days 7-13, RT-PCR) PMID:28132765
- acta2: (Cleavage:8-cell, RNA in situ); (Gastrula:Shield, RNA in situ); 10 more
- rxrab: (Segmentation:14-19 somites, RT-PCR) PMID:17195188; (Pharyngula:Prim-5, RT-PCR) PMID:30448381; 11 more
- scd (stearoyl-CoA desaturase (delta-9-desaturase)): (Larval:Days 7-13, RT-PCR) PMID:41268363; (Adult, RT-PCR) PMID:22623957; 3 more
- gna13a: (Hatching:Pec-fin, RNA in situ); (Gastrula:Germ-ring, RNA in situ); 36 more
- xndc1n: (Gastrula:Shield, RNA in situ); (Blastula:256-cell, RNA in situ); 32 more
- serpinc1: (Larval:Protruding-mouth, RT-PCR) PMID:36948605; (Larval:Protruding-mouth, RT-PCR) PMID:30663848; 4 more
- hmx1: (Segmentation:14-19 somites, RT-PCR) PMID:21539831; (Larval:Day 5, RT-PCR) PMID:33465110; 2 more
- pvalb4: (Hatching:Long-pec, RT-PCR) PMID:30618614
- vegfaa: (Gastrula:Shield, RT-PCR) PMID:22001438; (Pharyngula:Prim-5, RNA in situ) PMID:17698971; 72 more
- rogdi: (Cleavage:16-cell, RT-PCR) PMID:17703193; (Blastula:30%-epiboly, RT-PCR) PMID:17703193
- dselb: (Cleavage:2-cell, RNA in situ) PMID:25793894
- nkd2a: (Segmentation:1-4 somites, RNA in situ) PMID:17689523; (Pharyngula:Prim-5, RNA in situ) PMID:20858476; 2 more
- cacnb1: (Pharyngula:Prim-5, RT-PCR) PMID:20878432
- irs4a (insulin receptor substrate 4a): (Larval:Days 7-13, RT-PCR) PMID:28132765
- fbxl4: (Gastrula:50%-epiboly, RNA in situ); (Blastula:Dome, RNA in situ); 32 more
- rtn4rl2b: (Hatching:Long-pec, RT-PCR) PMID:31582816; (Pharyngula:Prim-5, RT-PCR) PMID:31582816; 5 more
- psmb1: (Larval:Day 5, RT-PCR) PMID:32129449; (Zygote:1-cell, RT-PCR) PMID:32129449; 3 more
- chd7 (chromodomain helicase DNA binding protein 7): (Larval:Day 6, RT-PCR) PMID:37686337; (Gastrula:Shield, RT-PCR) PMID:37686337; 22 more
- loxhd1b: (Larval:Day 4, RT-PCR) PMID:36505516; (Hatching:Long-pec, RT-PCR) PMID:36505516; 2 more
